# endocrine pancreas development

Organism: Homo sapiens
Source: Gene Ontology annotations
Aspect: biological process
Evidence codes: IBA biological aspect of ancestor; IC inferred by curator; IDA direct assay; IEA electronic annotation; IMP mutant phenotype; ISS sequence or structural similarity

The process whose specific outcome is the progression of the endocrine pancreas over time, from its formation to the mature structure. The endocrine pancreas is made up of islet cells that produce insulin, glucagon and somatostatin.

Genes annotated directly (11):
- BAK1 (BCL2 antagonist/killer 1): involved in, IEA
- DSG2 (desmoglein 2): involved in, ISS; IEA
- EIF2AK3 (eukaryotic translation initiation factor 2 alpha kinase 3): involved in, IMP PMID:12086964
- FOXA2 (forkhead box A2): involved in, IDA PMID:12124776
- HNF1B (HNF1 homeobox B): involved in, IMP PMID:16801329
- IL6 (interleukin 6): involved in, ISS
- IL6R (interleukin 6 receptor): involved in, IC PMID:18719127; IMP PMID:18719127
- NEUROD1 (neuronal differentiation 1): involved in, ISS; IEA; ISS PMID:9308961
- PDX1 (pancreatic and duodenal homeobox 1): involved in, IEA
- RFX3 (regulatory factor X3): involved in, ISS; IEA
- RFX6 (regulatory factor X6): involved in, IMP PMID:20148032; IBA; IEA

Further genes annotated to more specific terms (14):
- CDH2 (cadherin 2)
- MNX1 (motor neuron and pancreas homeobox 1)
- BMP5 (bone morphogenetic protein 5)
- PDPK1 (3-phosphoinositide dependent protein kinase 1)
- PAX4 (paired box 4)
- INSM1 (INSM transcriptional repressor 1)
- BMP4 (bone morphogenetic protein 4)
- ARX (aristaless related homeobox)
- PAX6 (paired box 6)
- NKX6-1 (NK6 homeobox 1)
- BMP6 (bone morphogenetic protein 6)
- DLL1 (delta like canonical Notch ligand 1)
- CDK6 (cyclin dependent kinase 6)
- MIR541 (microRNA 541)

Identifier: GO:0031018
Parent terms: is a animal gross anatomical part developmental process; part of pancreas development; part of endocrine system development
Child terms with annotated genes: type B pancreatic cell differentiation (16); pancreatic A cell differentiation (4); pancreatic D cell differentiation (1); pancreatic epsilon cell differentiation (1)
